Organism: Homo sapiens
Source: Enrichr library lncHUB lncRNA Co-Expression
Set type: genes whose expression correlates most with the named gene across public RNA-seq samples
Resource: https://amp.pharm.mssm.edu/lnchub/

Genes (100):
UGCG, TRPS1, DNAJC12, TRIM37, FGF23, DCPH1, CEP15, C6orf141, TESMIN, ELP2, SMCO3, TCEAL4, PLPP5, PRLR, INTS2, HSFX3, DDX60L, SMG8, IL20, CYP2A6, CACNG1, NSD3, PANK3, VIRMA, DDHD2,
IRX5, HCAR1, EOLA1, RAD51C, H2BC6, DNAJA2, LSM1, SLC16A6, CST9, TBC1D9, LONP2, SIDT1, CLSTN2, RAB11FIP1, COX6C, LINC03042, PLPBP, EOLA2, LMX1B, FFAR2, OR4N4, GGPS1, FAM47C, EFHD1, AAGAB,
SPOPL, CHD1, GALNT6, STMND1, SYCE3, LINC02203, HEBP1, RMND1, SLC35D4, UBE3A, TPBG, NHERF1, GPATCH2, FSIP1, GLI3, OR4C11, RRN3, H3-3B, KCNE4, SIAH1, ZNF703, RAP1GDS1, N4BP3, EIF2AK1, PPP6C,
PSMD3, CRNKL1, TCEAL1, CASC3, RERG, INSYN2A, FAM234B, IARS2, HSFX4, MORF4L2, MACIR, WBP11, GSDMB, TSPAN13, WWP1, OR4M2, NKAIN1, GRM4, BAG4, PLEKHF2, GATA3, AFF3, RPL19, ORMDL3, CCDC126

Gene list: LINC00052
